# protein-containing complex assembly

Organism: Homo sapiens
Source: Harmonizome dataset GO Biological Process Annotations 2025
Set type: biological process
Association: gene-biological process associations from curated gene annotations
Measurement: association by literature curation

Genes (324):
ADAM10, ADCY8, ADD2, ADRB2, ADRM1, AFDN, AIFM1, AIM2, ANGPT1, ANKS4B, ANLN, ANO6, AP2M1, AP2S1, APBA1, APCS, APOA4, ARL6, ASB2, AXIN1, BAD, BBS10, BBS12, BECN1, BEST1,
BIN2, BLM, BOK, CALY, CAND1, CAND2, CAPN3, CAPZA1, CAPZA2, CARD10, CASP1, CASP4, CASQ1, CASQ2, CCDC39, CCDC40, CCT2, CD247, CD2AP, CD3E, CD40, CD74, CDC123, CENPA, CENPC,
CENPE, CENPF, CENPT, CENPW, CHCHD10, CHCHD4, CHCHD7, CHMP2A, CHMP4B, CHRNA3, CLDN1, CLDN14, CLTA, CLTC, CLTRN, CLU, CNKSR3, COL16A1, COX15, CREBBP, CSNK1D, CSNK2B, CUL3, CX3CL1, CXCL12,
CYBA, DARS1, DBNL, DET1, DHX9, DLGAP5, DMD, DMTN, DNAAF1, DNAAF10, DNAAF11, DNAAF19, DNAAF2, DNAAF3, DNAAF6, DNAI4, DNAJB12, DNAJB14, DNLZ, DNM1L, DNM2, DRC1, DRC2, EID2, EIF4B,
EIF4H, ELOB, EPS15, FADD, FANCA, FANCC, FARP2, FASN, FCHO1, FCHO2, FERMT2, FERMT3, FGA, FGB, FGG, FMOD, FN1, GAK, GAS7, GBP1, GEMIN5, GPX4, GSDMD, GTF2B, HACD1,
HES5, HFE, HGSNAT, HIP1, HIP1R, HOPX, HSF1, HSP90AA1, HSP90AB1, HSPA1A, HSPA4, HSPD1, IKBKG, IL1RAP, IL2RB, IRGM, ITGB1BP1, JCHAIN, KIFAP3, KLHL12, KMT2A, KMT2D, KNTC1, KPNA3, KRIT1,
LAMC1, LIN7A, LLGL1, LOC102724023, LONP1, LPXN, LRRC23, LRRK2, MAPK8IP2, MAPT, MATN1, MCU, MDM2, MDM4, MED12, MEFV, MID1IP1, MIS12, MITF, MKKS, MZB1, NAPG, NCAPG, NCK1, NCK2,
NCKAP1L, NDUFAF1, NEMF, NHERF1, NHERF2, NIFK, NOL3, NR4A1, NRG1, NRXN1, NSG1, NSG2, OAS1, OCLN, OMA1, OTUD6B, OTX2, P2RX7, PALS2, PARD3, PARD6B, PDCD6, PDCL, PDE4DIP, PDZD11,
PEF1, PEX14, PFDN5, PFDN6, PICALM, PIH1D1, PIK3C2A, PILRB, PLEKHA7, PML, POGZ, POMP, PPARGC1A, PPID, PPIH, PPP2R1A, PPP6C, PREB, PRLR, PROC, PSMB5, PSMD11, PSMG1, PSMG2, PSMG3,
PTGES3, PTGES3L, PTK2B, PXDN, RANBP9, RBPMS, REPS2, RIMS1, RIPK1, RNF103-CHMP3, RPL38, RSPH4A, RSPH9, SAMM50, SAR1A, SAR1B, SH3PXD2B, SHANK1, SHQ1, SLC25A46, SLC2A1, SLC31A1, SLC7A9, SLC9A1, SNCA,
SNUPN, SNX9, SOX9, SPAG1, SPMAP2, SRC, SRP19, SRP54, SRPRA, SRPRB, STING1, STOML2, STXBP1, STXBP6, SUGT1, TANK, TAPBP, TARP, TBCA, TBCC, TBCD, TBCE, TBCEL, TCAP, TCF7L2,
TCP1, TEAD1, TEAD2, TESPA1, TFAP4, TIAM1, TMED10, TMED2, TMEM35A, TMEM70, TP53, TRAF1, TRAPPC1, TRAPPC11, TRAPPC12, TRAPPC2, TRAPPC2L, TRAPPC3, TRAPPC4, TRAPPC5, TRAPPC6A, TRAPPC8, TSPAN33, TSPAN4, TTC12,
TUBGCP2, TUBGCP4, USH1C, UVRAG, VAMP1, VAMP2, VAMP3, VAMP4, VAMP8, VBP1, VIL1, WAS, WASF1, WASF3, WASL, WDCP, WDR19, WIPF1, WNT3A, YAP1, ZC3H12A, ZNF547, ZNHIT6, ZW10

Link: http://amigo.geneontology.org/amigo/term/GO:0065003
